Gene list: precentral gyrus, left, bank of the central sulcus
Species: Homo sapiens
Database: Harmonizome dataset Allen Brain Atlas Adult Human Brain Tissue Gene Expression Profiles
Set type: tissue
Association: gene-tissue associations by differential expression of gene across tissues
Measurement: gene expression by microarray

High expression (54):
- DMRT3 (doublesex and mab-3 related transcription factor 3)
- CSN1S1 (casein alpha s1)
- TDO2 (tryptophan 2,3-dioxygenase)
- HES6 (hes family bHLH transcription factor 6)
- GPR20 (G protein-coupled receptor 20)
- VILL (villin like)
- CDKN2C (cyclin dependent kinase inhibitor 2C)
- TMT1B (thiol methyltransferase 1B)
- LGALS2 (galectin 2)
- LINC00545 (long intergenic non-protein coding RNA 545)
- SLC39A2 (solute carrier family 39 member 2)
- ASGR2 (asialoglycoprotein receptor 2)
- LINC01102 (long independently transcribed non-coding RNA 1102)
- RILP (Rab interacting lysosomal protein)
- ANKRD62 (ankyrin repeat domain 62)
- SMYD2 (SET and MYND domain containing 2)
- HSD11B1 (hydroxysteroid 11-beta dehydrogenase 1)
- CAMK2G (calcium/calmodulin dependent protein kinase II gamma)
- CCDC25 (coiled-coil domain containing 25)
- DUXAP10 (double homeobox A pseudogene 10)
- LAMA2 (laminin subunit alpha 2)
- DPP4 (dipeptidyl peptidase 4)
- CCN1 (cellular communication network factor 1)
- SACK1D (scaffolding CK1 anchoring protein D)
- PNKD (PNKD metallo-beta-lactamase domain containing)
- STAC2 (SH3 and cysteine rich domain 2)
- FAM78A (family with sequence similarity 78 member A)
- DPY19L1 (dpy-19 like C-mannosyltransferase 1)
- LCP2 (lymphocyte cytosolic protein 2)
- ACSL6 (acyl-CoA synthetase long chain family member 6)
- LRP5L (LDL receptor related protein 5 like (pseudogene))
- ETV4 (ETS variant transcription factor 4)
- PHLDB2 (pleckstrin homology like domain family B member 2)
- TAX1BP1 (Tax1 binding protein 1)
- SH2D1B (SH2 domain containing 1B)
- FGL1 (fibrinogen like 1)
- OSBPL3 (oxysterol binding protein like 3)
- NOX4 (NADPH oxidase 4)
- SKIDA1 (SKI/DACH domain containing 1)
- GNA14 (G protein subunit alpha 14)
- FBXO33 (F-box protein 33)
- BICDL2 (BICD family like cargo adaptor 2)
- DEFA3 (defensin alpha 3)
- SAT1 (spermidine/spermine N1-acetyltransferase 1)
- USB1 (U6 snRNA biogenesis phosphodiesterase 1)
- VSTM1 (V-set and transmembrane domain containing 1)
- LUZP1 (leucine zipper protein 1)
- LIPC (lipase C, hepatic type)
- ITGA7 (integrin subunit alpha 7)
- MMACHC (metabolism of cobalamin associated C)
- AADAT (aminoadipate aminotransferase)
- ANKRD37 (ankyrin repeat domain 37)
- ITGA11 (integrin subunit alpha 11)
- ST3GAL1 (ST3 beta-galactoside alpha-2,3-sialyltransferase 1)

Low expression (65):
- COXFA4L3 (cytochrome c oxidase associated subunit FA4L3)
- HDHD3 (haloacid dehalogenase like hydrolase domain containing 3)
- H2AC25 (H2A clustered histone 25)
- PM20D2 (peptidase M20 domain containing 2)
- CCR5 (C-C motif chemokine receptor 5)
- RNASE6 (ribonuclease A family member 6)
- NANP (N-acetylneuraminic acid phosphatase)
- ST20-AS1 (ST20 antisense RNA 1)
- PLA2G15 (phospholipase A2 group XV)
- GRAMD2A (GRAM domain containing 2A)
- HTR1D (5-hydroxytryptamine receptor 1D)
- PITX2 (paired like homeodomain 2)
- ETV2 (ETS variant transcription factor 2)
- SFRP5 (secreted frizzled related protein 5)
- LIG3 (DNA ligase 3)
- CLDND2 (claudin domain containing 2)
- RPP38-DT (RPP38 divergent transcript)
- H2BC8 (H2B clustered histone 8)
- H2BC15 (H2B clustered histone 15)
- ECE2 (endothelin converting enzyme 2)
- BCL2L10 (BCL2 like 10)
- H2BC26 (H2B clustered histone 26)
- LCK (LCK proto-oncogene, Src family tyrosine kinase)
- CLEC9A (C-type lectin domain containing 9A)
- TNFRSF13C (TNF receptor superfamily member 13C)
- LOC728485
- ZC3H8 (zinc finger CCCH-type containing 8)
- ZNF765 (zinc finger protein 765)
- NXF2 (nuclear RNA export factor 2)
- ZNF677 (zinc finger protein 677)
- MYLK3 (myosin light chain kinase 3)
- RGS19 (regulator of G protein signaling 19)
- IRF2BPL (interferon regulatory factor 2 binding protein like)
- NXF5 (nuclear RNA export factor 5)
- SPRYD4 (SPRY domain containing 4)
- ACSM5 (acyl-CoA synthetase medium chain family member 5)
- HBBP1 (hemoglobin subunit beta pseudogene 1)
- POTEI (POTE ankyrin domain family member I)
- H2BC9 (H2B clustered histone 9)
- IKZF5 (IKAROS family zinc finger 5)
- TMEM87B (transmembrane protein 87B)
- ZNF33B (zinc finger protein 33B)
- H2BC13 (H2B clustered histone 13)
- PFDN5 (prefoldin subunit 5)
- TAL2 (TAL bHLH transcription factor 2)
- ZNF525 (zinc finger protein 525)
- FAM3D (FAM3 metabolism regulating signaling molecule D)
- GAB3 (GRB2 associated binding protein 3)
- MUL1 (mitochondrial E3 ubiquitin protein ligase 1)
- DNAJC12 (DnaJ heat shock protein family (Hsp40) member C12)
- CCDC148 (coiled-coil domain containing 148)
- CHUK (component of inhibitor of nuclear factor kappa B kinase complex)
- ZNF484 (zinc finger protein 484)
- H2BC7 (H2B clustered histone 7)
- H2BC10 (H2B clustered histone 10)
- MIA (MIA SH3 domain containing)
- SNX31 (sorting nexin 31)
- PYCARD (PYD and CARD domain containing)
- UBA52 (ubiquitin A-52 residue ribosomal protein fusion product 1)
- HDHD5-AS1 (HDHD5 antisense RNA 1)
- H2BC17 (H2B clustered histone 17)
- ZAR1L (zygote arrest 1 like)
- H2BC6 (H2B clustered histone 6)
- CTNNB1 (catenin beta 1)
- RUBCNL (rubicon like autophagy enhancer)
